Organism: Homo sapiens
Source: BloodGen3 blood transcription modules
Method: co-expression across 16 blood transcriptome conditions

Genes (20):
PSG3, ST3GAL4, MAPK14, LOC651612, SLC2A14, KIF1B, S100P, TLR2, HS.130245, HS.163346, HS.559151, HS.572130, MANSC1, LIMK2, FCAR, RASGRP4, OSM, OPLAH, PLIN4, LOC401233

Module: M15.84 Cytokines/chemokines
Module aggregate: A35
